Gene set: blue light signaling pathway (GO:0009785)
Species: Drosophila melanogaster
Database: FlyEnrichr library GO Biological Process GeneRIF Predicted zscore
Set type: genes predicted for the term from their co-expression with genes already linked to it

Genes (51):
modSP tsl ninaB wit lap inaD Dad Culd Cds trpl Sik2 Ncc69 crb eys unc-104 Mob2 Pdh wnd Wdr62 vri norpA shot futsch Lpin Fbxl4
nSyb PKD Syt4 bdl anchor sdt t ninaE Mhcl per Syn Rh5 Nf1 siz Arr2 Pkn trp Oamb stmA Nep1 ninaC Dab Pdfr Nep3 rg
Lrrk
